Organism: Homo sapiens
Source: Harmonizome dataset Allen Brain Atlas Adult Human Brain Tissue Gene Expression Profiles
Set type: tissue
Association: gene-tissue associations by differential expression of gene across tissues
Measurement: gene expression by microarray

High expression (1639):
CDC37 NPBWR2 EVI5L TPRX1 CD300LB ST3GAL3 RCOR2 FRS3 EPN1 SARS2 CRELD1 MAP2K2 PRRT3 PELI3 PPP5C KLC2 LOC642661 OTUD5 CYP1A1 HPS6 MFGE8 GAS2L1 BTBD6 CT47B1 FIZ1
ZNF74 NUDCD3 CTU2 VPS4A EEF1A2 RNF121 CLN6 FKBP8 ATP5PF KATNB1 PDXP ACOT4 PPP2R1A NR2F6 NKPD1 FAM89B PPP1R3F TRMU FSD1 DBNL HNF4A AARS1 PTPA CNNM1 VCX2
ATG9A MAD1L1 AP1B1 AP2A1 PGD HES6 OCEL1 PNKD MCOLN1 ZNF554 ADAP1 SCYL1 ZER1 OTUB1 SPAG4 GRIN1 SMIM12 IMP3 LRRC20 VPS25 F8A1 LIMK1 RAB11FIP3 RAB1B ZNF584
EFNA3 GSK3A FBXL15 SPDEF MARCHF2 ENTPD6 USE1 FES WDR45 CCDC124 NT5M FHIP2A RAI2 URM1 STARD10 RAB5C DHX8 EGFL7 PGAM1P8 ATG13 UBL7 THOC5 ADCY1 DALRD3 EHD3
MANBAL ITPA UBQLN4 GPI FAHD2A TACC3 PHKG2 TRMT2B TRAP1 LOC407835 PRADC1 EOLA1 RAD23A ASPNAT SAMD1 POLR3A SOWAHB SCRT1 ZMAT5 TNK2 RIMS3 ASH2L KIFC2 DHX35 RUVBL2
MPV17 SKIC2 ZBTB7A BLOC1S3 TPGS1 TERF2 FASTKD4 PRSS16 RAB40C CSPG4P2Y FAM13B SBNO2 CIAO1 FLOT1 PSMD2 SCN1B GRK2 SNX17 UROD DNM1 JAG2 APH1A ARFGAP1 SLC29A1 DIPK1B
STAC2 AP2S1 GRB2 ARHGEF18 NRSN2 PRH2 GTF3C1 POLR2E SH3GLB2 CLCN7 AIFM3 PMM2 GABARAPL1 GPR137 SARS1 UMODL1-AS1 ZNF358 U2AF2 PDE4A MAP4K2 TCOF1 ENDOV ANO8 G6PD DCTN1
MED18 ERAL1 MUM1 AP2M1 CEP170B HAPLN4 BLTP2 TUBGCP2 CHRM1 MCRS1 MRM3 QPCTL GMPPB ANGPTL8 PPP3CA-DT DDX41 MOB2 AP1M1 PRMT5 SLC25A11 PPM1G SPG7 SEZ6L2 TSLIG3C SCN2B
FBXO16 TARS2 RAB5IF HPS1 MLST8 FOXM1 PICK1 UQCRC1 USF1 COA1 PPP2R5D ACTN4 WDR24 NOMO2 AVPI1 ANKRD16 BTBD2 MCRIP1 LOC126170 PMPCA MBD3 COG8 PTPRN NECAB3 CAMKK1
SYP EMC8 ADCK2 NCOA1 SNCB PPIAP31 PLA2G6 LOC388955 BSG DCTN2 DAPK3 XPO5 MRM2 PTCD1 FIBP MRGBP MLF2 RPAP1 ERCC1 HMG20A PSMC1P9 RELL2 YPEL3 PSMF1 DMAC2
LONP1 ABCF2 TPI1 TIRAP ADSL AKR1A1 TMEM127 BRK1 EXOSC5 M1AP MTX1 VPS11 ARFIP2 ATP1A1 FBXO44 THAP3 GRINA DMAP1 TRIM63 COX8A PIN1P1 RMND5B SH3GL1 UBA1 CSTPP1
HMBS PAM16 RCN3 TTLL12 ATP1A4 MON1A SIRT6 ESS2 PINK1 SMYD5 GFUS RAB3A PNMA6A SLX1A LGMN ZYX ALKBH2 KLHDC9 BCL2L1 PMM1 POLDIP2 PPME1 NTHL1 SLC2A6 MBLAC1
ALDOA TSR3 TMEM8B PPRC1 PRRC2A CCM2 ACP2 FZR1 THYN1 CTSB OR7E91P GPR61 GMPR2 AP3B2 ATP13A1 HDDC3 FOXRED1 SAT2 GRK6 PGK1 FBLN7 LETMD1 MRPL54 MAGEE1 CRYGA
TRAPPC1 CA1 CENPBD1P UGCG LY6D DDX28 TRARG1 AP4M1 AIMP2 TMEM223 PEX11B CARS1 CCAR2 MAP1A XRCC6 FAIM2 CDIP1 SLC45A4 SUPT4H1 MYH7B CNN1 RAB4B DSCR4 FHL3 TMEM268
ARF5 COPZ1 PRKAR1B TOMM40 CACNG7 MRPL38 MYBBP1A ZNF142 MAST1 SSBP3 LOC100287015 FBXW5 HR CIDECP1 THTPA LCN15 ARHGEF11 MRPL16 NRBF2 BCS1L WDR46 DHRS4L2 GOLGA2P7 TIMM17B DLG4
CUL1 SHFL RNF123 AARSD1 ERI3 FAM50A RRP1 ANKRD62 DMPK CCDC106 PPFIA3 BACC1 ZMYND19 ZMYND8 LOC401010 COASY MRPL14 CTSA NIT1 PPIE CLTB SPRYD3 COPE NQO2 RNF208
TFIP11 KCTD13 DBNDD1 SLC38A11 RIPOR1 COL26A1 PPIAL4A PCED1A MEN1 GOT1 KY TACO1 OR2T27 BICDL2 ARHGEF2 GSDME VDAC1 GPX1P1 SMG7 DHX30 RUSF1 TRPC4AP ANKRD9 SNX21 SESN2
PPP1R15A ZNF48 EXTL3 CLPTM1 CRMA OR2M5 MYO15A ATP5MF VPS52 RAD51C COQ6 TNNC2 KLHDC2 C12orf43 CHCHD10 GET4 CDK10 UBL4A HIRA FAM217B PSMD7 USP2 TRMT10C TBL3 IFFO1
NIF3L1 ZDHHC16 PEF1 ZNF436-AS1 KCNS1 LOC100128775 COX7A1 ANAPC2 FLAD1 TEDC2 DIP2C LRRK1 KYAT1 MRPS24 SMUG1 KLHL17 CCDC51 KHDC1 GIPC1 NDUFV1 GALE ZNF687 ATP5F1B ATP6V1F GPS2
PARP6 NADK SLBP GMPPA CHGA MYPOP YIPF3 FAM209B CLTA PCGF1 ACTR1B VCX TNNT3 ABCC11 CLUL1 PIH1D1 RHOV VPS16 ADAT1 ERF SDHAF4 PHYHIP SCAMP3 FMNL1 SGTA
VPS33B FSD2 PRELID1P1 TBCD IAH1 BAD HIGD2A MIF PNMA1 PGS1 CIAPIN1 TGFBRAP1 DOK2 OSBPL7 MRPS26 CKB ECM1 MATN4 NABP2 RAB11FIP5 SPATA2 MIB2 LSM10 ATP1A3 IQSEC1
DDX51 MOAP1 IGSF8 NCBP2AS2 TMEM203 AURKAIP1 TRAPPC12 ANKRD34A UTP4 GET3 MRPS34 EIF1AD KANSL3 ISLR2 TUBA3C CIDEC DIRAS1 R3HCC1 SNF8 PEX14 REEP2 ZBTB16 LINC01011 ATXN7L3B COMMD1
TAS2R10 TOMM6 ARMC6 NFKBIB UBXN11 GAK NAA10 TMX2 MAPK8IP2 TUBGCP5 UBE2QL1 DPP8 NAA11 TRMT1 RALY RUSC2 WDR74 RBM19 USP20 MRPS7 HAGHL COXFA4 NUDT22 DAGLB LYPLA2P1
MRPL36 DEF8 INHA RUSC1 ACOT7 IFT122 LSM4 NPLOC4 VAC14 ARL2 RPUSD1 MRPL33 FAHD2B TMEM161A PSD4 ALAD SFRP5 LOC613038 ANTKMT LOC344967 SHROOM2 TMED9 IRAG1-AS1 TAPBP SUV39H1
SF3A3 NFIC COPS7A NHP2 DCTPP1 CCL3L1 EFTUD2 ARL3 PITRM1 GTF3A STIP1 NR1D1 DGCR2 SH2D3C SLC66A2 PELP1 HSF1 ATP5MJ ACTG2 PSCA TECPR1 CRHR2 SAMM50 MACROD1 LAGE3
FBXO9 GPN2 MRTO4 ABCF1 LYNX1 LY6E INO80E BID RRAGA HNRNPUL2 EHMT1 PCYT2 CENPBD2P BUD31 GDAP1L1 CAPNS1 PALM ASB13 SERP2 DGCR6 NOS2 CTNNBL1 EPHB4 FGF18 TIMM17A
HAX1 RANBP3 PSMA5 ABCB9 TMEM9 RNF157 TNFAIP1 E2F1 SLC25A5P1 RTN1 BRF2 NUDC ATP5F1A CES2 PDXK CRCP LOC729680 HTRA2 BIN3 MTFP1 ERG28 SRP68 COMMD7 PPL EHMT2
TSSC4 MTFR1L CCL3 TEX46 ARL6IP4 MED19 HSD11B1 GNL1 ANXA6 KCNT1 PSMG3 ATAT1 NBL1 CUEDC2 RGP1 AMPD2 GTF3C3 DACT3 FAM234B HELB CORO7 SEPTIN8 MRPL18 MYH11 DHRS11
PIGQ LMTK3 GPC1 RNF215 PLN CSRNP1 AGRN SNUPN CDK5 NCALD HRH2 POP7 WFDC2 RGS6 PPIA MRPL12 PDZD4 SLC25A6 ZNF771 SLU7 PSD INCENP SPHK2 TBC1D17 CTSD
ATP5PD DMRT3 QARS JOSD1 FAM24A WNK2 STUB1 NUDT18 PIGX NBAS KRTDAP UNC5B-AS1 DHRS7B CD99L2 LCK DPAGT1 P2RX6P PNPLA6 PEPD EMX1 OR2T4 POFUT4 PTGS1 UBE2MP1 IGFBP2
RER1 CHPF2 LRSAM1 AP1M2 THAP11 SLC12A5 LOC100287869 CRSP8P P2RY6 GPS1 ADAMTS7 PHF23 ZNHIT3 SMG5 FH SPTAN1 NDUFB3 DDX1 MRPS23 MRPL4 CCDC149 SORL1 RTN2 ABHD14B EIF4E1B
TKT GRIK5 MRPL10 NDUFA13 TMEM200C SLC25A4 RTEL1 TRPM2 HSPA8 TMEM214 APBB3 PGAM1 FAM238B GSK3B HOOK2 TMEM160 APEH ZNF787 ZFP2 LOC100126784 SERINC3 ZDHHC4 ATG101 SUPT5H ARHGDIG
SCG5 EIF3K ATP6V1B1 ABHD8 EIF3C LOC200726 MRPS18A TMEM205 RRP12 POLL PRDX2 FASN SHD PPOX EDC3 GGA3 GNG3 BEX2 OXLD1 MRPL9 SLC5A4 DGCR6L MIR600HG PLPBP PDE8B
SNHG11 MIF4GD PIN1 IFT46 RANGAP1 SPATA22 TANGO2 SEMA6B NCS1 PGK2 MLLT11 VPS33A MRPL46 CLPB WBP2 TCF25 KCNH4 LUZP1 MAPK8IP3 TSNAXIP1 BOLA1 NPM2 NCAPH2 OGFR LRRC75A
SUPT6H CMTR1 MAP2K1 B3GNT9 NPM3 MEGF8 TMEM132A PEX16 GALNS CNPY3 MGAT5B AMPH CFAP20 KLC4 TAF6 FSCN1 LRRC23 TMEM38A SPATS2 DECR2 TMEM53 ADGRL1 BCL2L2 METTL23 AAMP
U2AF1L4 ROGDI B4GALNT1 PSAP TTC9C HGS DEPDC5 LCMT1 ADGRA2 AACS GBF1 PRR20A NAXE CDK5RAP1 BYSL CCNO REEP6 SCRN2 THAP4 USF2 LBX1 TMEM121 SURF6 KCNC3 ATP6V0C
ARHGAP1 TBCB ADAM23 MYT1L ATCAY NARF PRMT7 PFKP MPND COPG1 TRAPPC3 INO80B SERGEF LAG3 MAN1C1 CRYBB2P1 MARCHF11 INTS3 SLC25A25 DET1 PSME3IP1 DAXX BET1L ARPC4 DES
GHDC KHDC1L NUMBL LTAP1 OR6N2 MAGED2 RMDN3 TRIM25 DPH2 GPATCH3 MATK MRPL40 LOC254028 POTEF ANKS1A OR5T2 C6orf136 THEM6 ASNS SHANK1 FETUB C19orf53 DNAJC14 CHTF8 SHLD1
EHD2 SLC35B1 RTN4 POMZP3 C12orf57 BRD8 CENPVL1 FASTKD3 TM9SF4 C19orf73 MRPS2 PCARE ATP6V0D1 TSR1 CORO6 NT5C3B LOC729313 WDR55 SPIRE1 CAMK2G TRIM54 EHBP1L1 EDC4 PARP3 PC
SEPTIN5 HCAR3 POU6F1 SAP30L FAM209A RNF167 PTPN5 NDUFA8 CYGB EIF2B5 BRD9 ORC2 MRM1 ECSIT CAPN1 SLC35H1 DNAJA1 SMARCC2 LOC100130856 CLIP2 KAZALD1 ANKRD46 CDPF1 FUZ MYOM2
KRABD3 SYNGR3 SLC34A1 TAT KREMEN1 BCL7A MARS1 NUDT2 LOC100128361 LZTS3 ZFYVE1 CNTNAP1 ZNF517 ZNF668 NYAP1 P2RX6 DCAF11 ZBTB45 DHX36 MAGI3 ZNF574 IMP4 GNPDA1 PDCD2 SATB2-AS1
CFAP410 ERGIC3 PKM ZNF428 LYPLA2 GTPBP6 ZBTB17 OR7G2 DCAF7 NME2P1 BRSK2 DNAJA2 IQGAP3 MKRN1 TWF2 SNU13 ADAMTS10 METTL2B RHPN1 LMF2 COMMD4 PPP1R16B TMEM18 MAP4K1 GLYR1
LYSMD4 KCNN1 MMAB COPS7B ASPDH TICAM1 RXRB EPRS1 ASL STAP2 ARPC5L RXFP3 ROR2 HSFX1 BLOC1S1 GLS2 SLC12A8 MEA1 STXBP1 MAFB SPG21 SNHG15 PFKM FBXL17 SEPHS2
ZNFX1 CTAGE4 OLIG3 ACAD9 EI24 IKBKG ANAPC7 TPST2 DCTD TUBAP2 AHSA1 STOML1 ACTR1A TOP3B MDH1 GTPBP2 SMG8 HMOX2 TXNDC12 EXTL2 TNFSF12 LRRC24 TESK1 SERF1A CYBC1
TOMM5 KLHDC3 TTTY4B DUSP28 MYL5 ALKBH3 ADGRB1 PWP2 TMEM143 USP21 HSPA1L SPIN2B UNC5A KIF9 SLCO4A1 CPN1 LNP1 SLC27A4 EFCAB6 TRAPPC5 PACSIN3 LINC01260 ADAMTS14 RPS6KC1 CYB5D2
SNRNP25 MYO18A PSMA6 GABBR2 SIN3B LYRM4 RASD2 OPRL1 PNMA3 SPMIP10 CYC1 NDUFS8 RPS19BP1 OXSM CHPF PHB2 BEAN1 TMLHE PI4KAP2 TMC4 SLC6A17 THBS3 RABGGTA SNX8 COMMD9
MSX1 CFAP263 FOXI1 DENND6B EXD3 PITPNM1 OPCML CHMP2A ADGRA1 PUSL1 HCAR1 MPP2 EXOSC4 C1orf159 PIP4P1 VMA22 GLYCTK TUFM PPP1R37 RNASEK MOK IFTAP TOPBP1 CPLX1 DSN1
MCHR1 KXD1 RMND1 MPRIP ARPC2 TMOD4 FURIN OPRD1 FCHO1 TMEM54 PANK4 FLJ16124 WDR54 CIAO3 FNDC4 B9D2 C19orf47 SERTAD4 RTL10 PRR12 AOC1 PDIA5 CIZ1 VMA12 BCAS3
BASP1-AS1 ZNF622 SDAD1 HLA-L SPCS1 NDUFB9 LINC01114 ODAD3 ASXL1 CYFIP1 CBX6 ARHGEF4 ABCG4 MIR3667HG SMIM24 ATP5IF1 DNASE1L1 OXA1L STARD3 HCAR2 MECR BTBD10 SLC35C1 OSBPL1A SLC4A1AP
INTS15 SERPING1 CEP63 COX5B ATP6V0B ATP5F1D RNF216 RUNDC3A TAF9 FOSL1 NELL1 PVT1 MICAL1 CA7 CCNDBP1 LOC154761 RIC8A PRKAB1 MOSMO SDHAF2 A4GALT PDZRN3 LOC389332 NCDN PRDM1
FBXO40 TRO XTBD1 CCDC69 NGRN ATP6V1E2 PSMG1 DNAJA3 SELENOH ZSCAN12 RPSA GSTT1 ETV4 SLC25A19 PNLDC1 CRTC1 TENM2 YARS1 ZGPAT DDX24 F8 TAB1 TGM2 NR1H3 ARHGAP44
B4GALNT4 TDRD1 CUX2 NDUFAB1 CTSK TAF6L GPAA1 SDHB ABCA3 SLC61A1 DYNC1I1 FECH GPR108 SLC17A9 TMEM115 HECTD3 ING1 ADPRS DCAF12 PLEKHM2 NOSIP MGRN1 BAX ANKRD24 ACTRT2
HSPA12A ARL14EP THAP7 CYTH2 CPNE9 DNAJC30 EVL TAS2R9 TMEM59L DHPS ZNF511 MTA1 GDPD1 GRIPAP1 IGFBP6 LMF1 FAM20C LOC730098 TEX264 MDP1 LDLRAD2 EBNA1BP2 CHMP6 RRP36 PANX2
CYP2D7 BCKDK IRF3 VIPR2 ARID5A NOMO1 SGCG MICU3 SURF2 COQ7 NME7 SDHAP1 DORIP1 CDC42EP3 DCAF8L1 FAM171A2 CYSRT1 SRR PACS1 EXT2 CHCHD5 DOLK STAMBPL1 RILP CZIB
CCDC184 MGP BMERB1 GEMIN7 PRKAG1 COL5A1 INSL5 COPRS TCN1 PARM1 SULT1A1 FARSA TINF2 HAGH FAM228A ATP6AP1 BBLN ZFPL1 RAB40AL SHKBP1 BAP1 TAGLN3 LEFTY2 PTGES2 ZNF557
IL36R DNPEP ASH1L OR10G3 IMPDH1 FOXP4 ZFAND2A NINJ1 NME1 BCKDHA POLRMT RNF26 ILRUN ZBTB48 MRPS27 SOHLH1 NTPCR RASIP1 RFPL1 CNRIP1 OPN1SW CCL1 FNIP2 BABAM1 HDGFL2
PCDHB2 SRPRB ZNF689 CDIPTOSP KIAA0319L PREP MPPE1 SLC9A6 UQCRH SETD4 CSNK2A2 MIEN1 IFT57 EIF2B1 TUSC1 RNF8 ARF3 GEMIN6 HARS1 FOXD2 TRIM45 ISOC2 RAD51 CUTA LOC643630
FAM86DP PTOV1 NCLN RRP9 ZBTB22 SLC43A1 IL36B JTB SGSM3 BOD1L2 SRC ADAMTSL2 LPCAT4 CHAF1B APOL5 LAMA3 WDR12 RAD50 CSRNP2 STK25 RSPO1 PLAGL1 GOSR2 DNTTIP1 KLHL22
H4C12 IDH3G SPINT2 GLI4 TM9SF2 TBCC MED9 ASPM ZNF641 ARL4D NOXA1 VCX3A NDUFB2 LOC440792 SLC25A37 RPS6KL1 DKK1 FAM74A1 PRDM4 GPR35 MAPK12 SUCLG1 CCDC71L FOSB UBXN6
MAPK13 PJVK DTX3 BORCS6 CA5BP1 ARFRP1 GOLGA2P5 EME1 FNDC10 PEX5 LOC646548 RGS19 XAB2 WDR73 DUSP26 STRIP1 MRPS12 HSPA12B ALKBH4 CRTAP NTMT1 CDKL1 FBXO32 DKK3 CCDC86
DCD UTP14A HAS1 VNN2 TBC1D10B CDK20 LOC283788 DNAH1 MYLK4 NANOS3 CLCF1 PRMT8 NLE1 FGF6 AGK SAMD4B TUBA1B ZNF628 UQCRHL MPP7 AP1S1 CHD5 DUX4L15 DTX1 AFAP1L1
FBXW9 NAPA IGSF23 ODC1 TMCC2 RCSD1 NOP2 WASH2P RGS12 DUSP8 GSDMD LYSMD2 OLFM2 PEX26 DPP6 MYO5B RPS2 ZFYVE21 LOC131055 ZDHHC22 LOC729164 XPC COA3 KCNK12 MORN4
PRDM12 PELO YIPF2 ATP13A2 RAD51D CABP1 VAMP2 FAM20A PABPC4L TUBGCP4 RASA4CP ARL4C BOLA2 PLPP7 ZFAT FCRLB FTH1P14 MED8 TRIM44 NRDC UQCRFS1 CYP46A1 VPS18 DGAT2 LRP3
CCHCR1 FAM90A12 RNF41 NCKIPSD TMEM14C GSTT2 EPHX4 MAEL H4C11 UQCR10 GPR161 SV2A TPI1P2 DCAF8 ARHGAP32 FTSJ1 MRPL28 ACOT8 VPS28 NAA20 NDEL1 RPP25 LRRC73 ANKRD54 PPP3CC
TIMM22 DCBLD1 CAMSAP3 SREBF2 SEC14L2 F13A1 LINC00938 ME3 PIAS1 NDUFS3 PGP SEMA7A DCTN3 HERC6 RTL8A ATP5MC1 MDH2 LSM11 H1-6 IGFBP4 C1QTNF7 HYAL3 GRHL2 COPS8 NME2
FRG1 NDUFA11 LOC727916 C8orf33 HSPBP1 RBM42 RPL39L PRNP MYBPHL RASL10B SLC25A5 RMC1 ELOB PSME3

Gene set: superior occipital gyrus, right, inferior bank of gyrus
